Organism: Homo sapiens
Source: Enrichr library Rummagene signatures
Set type: gene sets mined from supplementary tables of open-access papers
Resource: https://rummagene.com/

Labelled down (14):
- CDT1 (chromatin licensing and DNA replication factor 1)
- CSRNP3 (cysteine and serine rich nuclear protein 3)
- FOXP3 (forkhead box P3)
- GATAD2B (GATA zinc finger domain containing 2B)
- KCNJ5 (potassium inwardly rectifying channel subfamily J member 5)
- MAP3K9 (mitogen-activated protein kinase kinase kinase 9)
- PDE4B (phosphodiesterase 4B)
- PLXDC1 (plexin domain containing 1)
- PRLR (prolactin receptor)
- RNF43 (ring finger protein 43)
- SEMA6A (semaphorin 6A)
- SOX6 (SRY-box transcription factor 6)
- VIL1 (villin 1)
- VPS53 (VPS53 subunit of GARP complex)

Gene list: PMC6909806-ijmsv16p1652.nxml--Target Down-Regulated mRNA
Study: PMC6909806
